GO term: regulation of myoblast proliferation
Species: Sus scrofa
Database: Gene Ontology annotations
Description: Any process that modulates the frequency, rate or extent of myoblast proliferation.
Identifier: GO:2000291
Parent terms: is a regulation of cell population proliferation
Regulates: regulates myoblast proliferation
Child terms with annotated genes: regulation of cardiac muscle myoblast proliferation (3); positive regulation of myoblast proliferation (5); negative regulation of myoblast proliferation (1)
Aspect: biological process
Evidence codes: IBA biological aspect of ancestor; IEA electronic annotation

Genes annotated directly (2):
- KLHL41 (kelch like family member 41): involved in, IBA; IEA
- ZNF609 (zinc finger protein 609): involved in, IEA

Further genes annotated to more specific terms (6):
- GATA6 (GATA binding protein 6)
- MEIS2 (Meis homeobox 2)
- PPARD (peroxisome proliferator activated receptor delta)
- MSTN (myostatin)
- MEGF10 (multiple EGF like domains 10)
- ATF2 (activating transcription factor 2)
